Relations of Homo sapiens UQCRB in curated interaction databases, through Pathway Commons

UQCRB interacts with AARS2 (BioGRID) [PMID 34079125]; ACAP1 (IntAct/BioGRID) [PMID 32296183]; ACAT1 (BioGRID) [PMID 22939629]; ACCS (IntAct/BioGRID) [PMID 25416956]; ACE2 (BioGRID) [PMID 34709727]; ACTB (IntAct/BioGRID) [PMID 28514442]; ACTBL2 (IntAct/BioGRID) [PMID 28514442]; ALDH1B1 (BioGRID) [PMID 22939629]; AP2A1 (BioGRID) [PMID 27684187]; APOOL (BioGRID) [PMID 27499296]; APP (BioGRID) [PMID 31536960]; ASS1 (BioGRID) [PMID 35271311]; ATP1B1 (BioGRID) [PMID 26344197]; ATP1B3 (BioGRID) [PMID 26344197]; ATP5F1A (BioGRID) [PMID 31536960]; ATP5PB (BioGRID) [PMID 22939629]; ATP5PD (BioGRID) [PMID 31536960]; BECN1 (IntAct) [PMID 32814053]; BORCS6 (BioGRID) [PMID 33961781]; C15orf48 (BioGRID) [PMID 27499296]; CALD1 (BioGRID) [PMID 35271311]; CALM1 (BioGRID) [PMID 27684187]; CALM2 (BioGRID) [PMID 27684187]; CALM3 (BioGRID) [PMID 27684187]; CEP76 (BioGRID) [PMID 23443559].
UQCRB interacts with CISD3 (BioGRID) [PMID 27499296]; CLPP (BioGRID) [PMID 31056398, 32628020]; CLTC (BioGRID) [PMID 27684187]; COX4I1 (BioGRID) [PMID 26344197, 33961781]; COX4I2 (BioGRID) [PMID 33961781]; COX5A (BioGRID) [PMID 22939629, 26344197]; COX6A1 (BioGRID) [PMID 33961781]; COX6B1 (IntAct/BioGRID) [PMID 26186194, 27499296, 28514442]; COX7A2L (IntAct/BioGRID) [PMID 26186194, 28514442, 33961781]; COX7B2 (BioGRID) [PMID 33961781]; COX7C (BioGRID) [PMID 33961781]; CS (BioGRID) [PMID 34079125]; CTNNB1 (BioGRID) [PMID 27684187]; CYC1 (IntAct/BioGRID) [PMID 26186194, 26344197, 28514442, 33961781]; DDOST (BioGRID) [PMID 26344197]; DPP9 (IntAct) [PMID 32814053]; ESD (BioGRID) [PMID 35271311]; FKBP5 (BioGRID) [PMID 35271311]; FYN (IntAct) [PMID 32814053]; FZR1 (BioGRID) [PMID 33306668]; GINS3 (IntAct) [PMID 32814053]; GNB1 (BioGRID) [PMID 27684187]; GRAMD2B (IntAct/BioGRID) [PMID 30021884]; HDHD2 (BioGRID) [PMID 33961781]; HEATR3 (BioGRID) [PMID 35271311].
UQCRB interacts with HPCA (IntAct/BioGRID) [PMID 32296183]; HSPA5 (BioGRID) [PMID 31536960]; HSPA8 (BioGRID) [PMID 32687490]; HSPB1 (IntAct/BioGRID) [PMID 25277244]; IFI44 (IntAct/BioGRID) [PMID 30021884]; ITFG1 (BioGRID) [PMID 25437307]; ITGB3BP (IntAct) [PMID 32814053]; LAPTM4A (IntAct) [PMID 32814053]; LARP4B (IntAct) [PMID 32814053]; LARS2 (BioGRID) [PMID 33961781]; LRRK2 (IntAct/BioGRID) [PMID 29513927]; MAGEA1 (IntAct/BioGRID/HPRD) [PMID 16189514]; MAGEA4 (IntAct/BioGRID/HPRD) [PMID 16189514, 25416956, 26186194, 28514442, 32296183, 33961781]; MAGEB4 (IntAct/BioGRID) [PMID 32296183]; MAP2K1 (IntAct/BioGRID) [PMID 31980649]; MAPT (IntAct) [PMID 35063084]; MT-CO1 (IntAct/BioGRID) [PMID 26186194, 28514442]; MT-CYB (IntAct/BioGRID) [PMID 26186194, 28514442, 33961781]; MYL12A (BioGRID) [PMID 22939629]; MYO18A (IntAct/BioGRID) [PMID 26186194, 28514442, 33961781]; NAT8B (BioGRID) [PMID 33961781]; NDUFA10 (BioGRID) [PMID 26344197]; NDUFA11 (IntAct/BioGRID) [PMID 24344204]; NDUFA12 (BioGRID) [PMID 26344197]; NDUFA4 (BioGRID) [PMID 27499296].
UQCRB interacts with NDUFA8 (BioGRID) [PMID 26344197]; NDUFB11 (BioGRID) [PMID 22939629]; NDUFB8 (BioGRID) [PMID 22939629]; NDUFS1 (BioGRID) [PMID 26344197]; NDUFS3 (BioGRID) [PMID 27499296]; NDUFS4 (BioGRID) [PMID 22939629, 26344197]; NDUFV1 (BioGRID) [PMID 26344197]; NRP1 (BioGRID) [PMID 34709727]; PARL (IntAct/BioGRID) [PMID 31617661]; PDHB (BioGRID) [PMID 31536960]; PHB1 (BioGRID) [PMID 31536960]; PHGDH (BioGRID) [PMID 35271311]; PRKCA (BioGRID) [PMID 26186194]; PSMB10 (BioGRID) [PMID 35271311]; PTGES2 (BioGRID) [PMID 33961781]; PTPMT1 (BioGRID) [PMID 27499296]; RABL6 (BioGRID) [PMID 26186194]; RNH1 (IntAct/BioGRID) [PMID 30021884]; RPL11 (BioGRID) [PMID 22939629]; RPL14 (BioGRID) [PMID 22939629]; RPL23 (BioGRID) [PMID 22939629]; RPL6 (BioGRID) [PMID 22939629]; RPL9 (BioGRID) [PMID 22939629]; RPL9P7 (BioGRID) [PMID 22939629]; RPL9P8 (BioGRID) [PMID 22939629].
UQCRB interacts with RPS10 (BioGRID) [PMID 22939629]; RPS16 (BioGRID) [PMID 22939629]; RPS2 (BioGRID) [PMID 22939629]; S100A10 (IntAct/BioGRID) [PMID 26186194, 28514442, 33961781]; SDHA (BioGRID) [PMID 22939629, 26344197]; SDHB (BioGRID) [PMID 26344197]; SLC25A17 (BioGRID) [PMID 22939629]; SLC25A24 (BioGRID) [PMID 31536960]; SMAD4 (BioGRID) [PMID 31932471]; SPECC1L (BioGRID) [PMID 27684187]; TAF1 (BIND) [PMID 12808131]; THAP3 (IntAct) [PMID 32814053]; TIMM10 (BioGRID) [PMID 22939629]; TJP1 (IntAct/BioGRID) [PMID 28514442]; TMEM70 (BioGRID) [PMID 32877691]; TRIM67 (BioGRID) [PMID 36215168]; UHRF1 (IntAct/BioGRID) [PMID 26186194, 28514442, 33961781]; UQCR10 (IntAct/BioGRID) [PMID 19688755, 26186194, 33961781]; UQCRC1 (IntAct/BioGRID) [PMID 19688755, 26186194, 28514442, 33961781]; UQCRC2 (IntAct/BioGRID) [PMID 19688755, 26186194, 28514442, 33961781]; UQCRFS1 (IntAct/BioGRID) [PMID 19688755, 22939629, 33961781]; UQCRH (IntAct/BioGRID) [PMID 26186194, 28514442, 33961781]; UQCRQ (IntAct/BioGRID) [PMID 19688755, 26186194, 28514442, 33961781]; VAPA (BioGRID) [PMID 26344197]; VDAC1 (BioGRID) [PMID 26344197].
UQCRB interacts with VIRMA (BioGRID) [PMID 29507755]; ZRANB1 (BioGRID) [PMID 35944360]; ZSWIM7 (IntAct/BioGRID) [PMID 32296183].
UQCRB is affected by Fe2S2 iron-sulfur cluster (IntAct) [PMID 10066163, 14681455, 16937356, 28844695].
UQCRB is in a complex with CYC1 (IntAct) [PMID 10066163, 14681455, 16937356, 28844695]; MT-CYB (IntAct) [PMID 10066163, 14681455, 16937356, 28844695]; UQCR10 (IntAct) [PMID 10066163, 14681455, 16937356, 28844695]; UQCR11 (IntAct) [PMID 10066163, 14681455, 16937356, 28844695]; UQCRC1 (IntAct) [PMID 10066163, 14681455, 16937356, 28844695]; UQCRC2 (IntAct) [PMID 10066163, 14681455, 16937356, 28844695]; UQCRH (IntAct) [PMID 10066163, 14681455, 16937356, 28844695]; UQCRQ (IntAct) [PMID 10066163, 14681455, 16937356, 28844695].